Gene list: Mouse 6 Lamp5 Lhx6
Species: Mus musculus
Database: Enrichr library Allen Brain Atlas 10x scRNA 2021
Set type: marker genes of a cell type
Resource: https://portal.brain-map.org/

Up-regulated or higher (198):
2510039O18Rik, 3300002I08Rik, 4833420G17Rik, 4930555F03Rik, Aamdc, Ado, Akap8, Akr1e1, Anapc13, Apoo, Arhgef11, Asns, Atad2b, Atg4d, Atp5mc2, B4galt4, Bckdha, Borcs6, Brf1, Cbx3, Cby1, Ccdc106, Ccdc66, Ccdc92, Ccnh,
Ccnq, Cdc26, Cebpz, Cep250, Cfap20, Chst2, Ciao2a, Clk1, Cnnm3, Cnot7, Cnpy3, Cox11, Cox17, Crebzf, Cript, Csf2ra, Ctdspl2, Ctla4, Cwf19l2, Cygb, Dcakd, Dcun1d1, Ddit3, Ddrgk1, Dicer1,
Dlat, Dnajc12, Dock1, Dpm3, Dram2, Drosha, Eef1b2, Eif3e, Eif3f, Emc6, Ep300, Epo, Erh, Esr1, Fabp5, Faf1, Fam13a, Fut8, Gadd45gip1, Glra2, Gm14326, Gm16638, Gm19710, Gm2516, GM26540,
GM26905, GM45323, Gm49164, Gm6563, Golga1, Gpr176, Grpel1, H3f3b, Hint3, Htra2, Iars1, Ino80dos, Ints6l, Iqce, Kcnc3, Kif3b, Lancl1, Ldhb, Letm2, Lrrcc1, Max, Mettl6, Mrpl45, Mrpl52, Mrpl55,
Mrps15, Mta3, Mthfsl, Mtss1, Naa35, Drg1, Ndufb6, Ndufb7, Ngrn, Nhlrc2, Nop53, Nrsn1, Nup210l, Paqr3, Pdgfa, Phip, Pi4kb, Pknox2, Plxdc2, Pnn, Pnpla7, Pofut1, Psma3, Psmg4, Pxmp4,
Qdpr, R3hcc1l, Rab18, Rab39a, Rabgef1, Rbbp4, Rbck1, Rdh13, Rnpep, Rnpepl1, Rp9, Rpl13a, Rpl15, Rpl41, Rpl7a-ps5, Rpl9, Rps13, Rps15a, Rps21, Rps27rt, Sars1, Saysd1, Scg3, Sdc2, Sec61g,
Sf3b5, Sf3b6, Sgce, Sgpp1, Ska2, Skida1, Slc30a6, Smarca5, Smg6, Smim26, Supt4a, Sycp2, Tada2a, Taf15, Tfpt, Thada, Timm17b, Tmem126a, Tmem183a, Tmem8b, Tor1a, Tor1aip1, Tox2, Trappc1, Trappc13,
Trmt11, Trpc5, Tsr1, Tsr3, Ttc17, Tvp23b, Ubxn1, Unc50, Use1, Utp11, Wdcp, Wsb1, Ythdf1, Zcchc3, Zfp24, Zfp367, Zfp60, Zfp641, Zfp74, Zfp804b, Zfp846, Zfp931, Zkscan3

Down-regulated or lower (313):
Nlgn3, Pcsk2, Gramd1b, Ubn2, Bpnt2, Dynll1, Rab28, Cisd1, Timm13, Enox1, Chd9, Pkig, Elavl3, Akt3, Cyfip2, Gabbr2, Otub1, Rpp25, Psmd7, Rapgef2, Epm2aip1, Nudt3, Tanc2, Mpc1, Trim37,
Rabl6, Ablim1, Ddx3x, Mmp16, Clip1, Ylpm1, Ndufc1, Nsg1, Rab2a, Tppp, Micu3, Adgrl3, Trim9, Atox1, Sbf2, Dip2c, Vsnl1, Faim2, Mtcl3, Spag9, Grid1, Hmgb1, Sobp, Hp1bp3, Usp9x,
Herc1, Arl3, Spred1, Cadm2, Clstn1, Septin3, Rtf1, Oxr1, Clasp2, Oxct1, Rasgef1a, Slc22a17, Pip5k1c, Dgki, Trim35, Adam22, Sarnp, Ccdc124, Hnrnpul2, Srcin1, Ptprj, Pdcd4, Prkar1a, Chd3, Agtpbp1,
Tjp1, Ppfia2, Txn2, Csmd3, B4galt6, Braf, Arfgef3, Npepps, Apbb1, Aak1, Atp6v1e1, Septin7, Gdi1, Arl8a, Pianp, Tpi1, Cstpp1, Rundc3a, Dync1i1, Slc2a3, Ttc19, Nenf, Ap2b1, Mapre2, Eml5,
Nbea, Ctxn1, Tnrc6c, Slc12a5, Rtn4, Oip5os1, Ncs1, Dst, Srrm1, Ddx24, Pum2, Zmynd8, Asap1, Synj1, Fam168a, Arhgap32, Pdap1, Pnisr, Stau2, Kcnj3, Stxbp5l, Ctsb, Rap1gds1, Svop, Rab11b,
Rbm25, Map7d2, Ppp2r2c, Eif4h, Ppm1b, Cntn1, Gphn, Ube2ql1, Flywch1, Kif1a, Dnajb6, Fbxl17, Ppme1, Trio, Rac1, Slc6a17, Birc6, Unc13a, Sem1, Ncoa7, Ptms, Rgs7, Ptprn2, Efr3a, Kctd16,
Camk1d, Ttc7b, Rabep1, Brk1, Rnf220, Zwint, Dnm1, Unc79, Pkm, Cyria, Snx10, Ankrd11, Arpc2, Prkacb, Ap2a2, Wbp2, Mbnl2, Rab7, Arf3, Prickle2, Dpp6, Cdk5r2, Syt16, Lpgat1, Gbf1,
Gde1, Elof1, Dmxl2, Igip, Frrs1l, Samd12, Ube2h, Mbd5, Hycc2, Serpini1, Zc3h15, Vti1b, Rheb, Tbca, Gas7, Zmynd11, Ncor1, Tmem130, Ndufa2, Mkln1, Arhgef9, Cx3cl1, Nav2, Ap3s1, Camk2n1,
Mapk1, Habp4, Timm8b, D8Ertd738e, Raph1, Ppp2r2b, Srsf5, Rnf14, Nlgn2, Zyg11b, Ndrg3, Exoc6b, Wdfy3, Lmbrd1, Cacna1c, Selenot, Tut4, Pak3, Gnaq, Fry, Pi4ka, Tuba1b, Usp22, Reep1, Ptprn,
Ralbp1, Cab39, Nckap1, Scamp5, Trappc9, Tspan13, Atp2b2, Eif5b, Mir9-2hg, Ptprs, Chn1, Hspa4, Hecw1, Csrnp3, Camk2b, Gt(ROSA)26Sor, Mmd, Rapgef4, Ttc9b, Lncpint, Srgap3, Pgm2l1, Map1a, Rab11fip2, Cacna1a,
Rab3a, Arpp19, Bmpr2, Etnk1, Dzip3, Prrc2b, Dapk1, Mlf2, Ncald, Luc7l2, Thra, Syt13, Nfix, Syngr3, Aplp1, Kif5b, Cpeb3, Bsn, Nudt19, Sub1, Clcn3, Syngr1, Camk2a, Nell2, Ppm1l,
Ppp1r9a, Ccdc88a, Prkcb, Trim44, Kcnq1ot1, Apba2, Tnik, Mtpn, Eif4g2, Smim13, Atp6v1b2, Nalcn, Shank1, Arf1, Cdc42bpa, Hsph1, Dlgap4, Tspyl1, Scn2b, Nsd1, Ctnnd2, Rab6b, Rangap1, Grin2a, Sik3,
Otud7a, Atp6ap2, Nrxn2, Brd4, Emc10, Arl8b, Scamp1, Plekhb2, Akap11, Mapk8, Bbln, Hnrnph1, Stx1b
